protein localization to photoreceptor outer segment
Xenopus tropicalis, Gene Ontology annotations

A process in which a protein is transported to, or maintained in, a location within a photoreceptor outer segment.

Identifier: GO:1903546
Synonyms: protein localisation in photoreceptor outer segment; protein localisation to photoreceptor outer segment; protein localization in photoreceptor outer segment
Parent terms: is a protein localization to non-motile cilium
Aspect: biological process
Evidence codes: IBA biological aspect of ancestor

Genes annotated directly (1):
- pcare (photoreceptor cilium actin regulator): involved in, IBA
